Organism: Mus musculus
Source: MSigDB 2026.2.Mm, Mammalian Phenotype Ontology

Members (133):
- Efemp2 (epidermal growth factor-containing fibulin-like extracellular matrix protein 2)
- Flna (filamin, alpha)
- Abcc9 (ATP-binding cassette, sub-family C member 9)
- Tgfbr1 (transforming growth factor, beta receptor I)
- Paxip1 (PAX interacting (with transcription-activation domain) protein 1)
- Nprl3 (nitrogen permease regulator-like 3)
- Pcsk5 (proprotein convertase subtilisin/kexin type 5)
- Tbx1 (T-box 1)
- Nrp1 (neuropilin 1)
- Mgrn1 (mahogunin, ring finger 1)
- Kat6a (K(lysine) acetyltransferase 6A)
- Lox (lysyl oxidase)
- Myo9a (myosin IXa)
- Dnai1 (dynein axonemal intermediate chain 1)
- Hspg2 (perlecan (heparan sulfate proteoglycan 2))
- Tab1 (TGF-beta activated kinase 1/MAP3K7 binding protein 1)
- Klf3 (Kruppel-like transcription factor 3 (basic))
- Atmin (ATM interactor)
- Daw1 (dynein assembly factor with WDR repeat domains 1)
- Cxcr4 (C-X-C motif chemokine receptor 4)
- Zic3 (zinc finger protein of the cerebellum 3)
- Ephb4 (Eph receptor B4)
- B9d2 (B9 protein domain 2)
- Prdm1 (PR domain containing 1, with ZNF domain)
- H13 (histocompatibility 13)
- Dnaaf11 (dynein axonemal assembly factor 11)
- Ndst1 (N-deacetylase/N-sulfotransferase (heparan glucosaminyl) 1)
- Dhx35 (DEAH-box helicase 35)
- Gbx2 (gastrulation brain homeobox 2)
- Hectd1 (HECT domain E3 ubiquitin protein ligase 1)
- Lrp2 (low density lipoprotein receptor-related protein 2)
- Psme4 (proteasome (prosome, macropain) activator subunit 4)
- Lama5 (laminin, alpha 5)
- Chd7 (chromodomain helicase DNA binding protein 7)
- Tfap2a (transcription factor AP-2, alpha)
- Chrd (chordin)
- Atp7a (ATPase, copper transporting, alpha polypeptide)
- Cited2 (Cbp/p300-interacting transactivator, with Glu/Asp-rich carboxy-terminal domain, 2)
- Sec24b (SEC24 homolog B, COPII coat complex component)
- Tbc1d32 (TBC1 domain family, member 32)
- Tll1 (tolloid-like)
- Atp2a2 (ATPase, Ca++ transporting, cardiac muscle, slow twitch 2)
- Dnah5 (dynein, axonemal, heavy chain 5)
- Fbln1 (fibulin 1)
- Foxc1 (forkhead box C1)
- Chtop (chromatin target of PRMT1)
- Gata5 (GATA binding protein 5)
- Ltbp1 (latent transforming growth factor beta binding protein 1)
- Cmip (c-Maf inducing protein)
- Mks1 (MKS transition zone complex subunit 1)
- Tnf (tumor necrosis factor)
- Foxc2 (forkhead box C2)
- Matr3 (matrin 3)
- Gja5 (gap junction protein, alpha 5)
- Ripply3 (ripply transcriptional repressor 3)
- Kcnj8 (potassium inwardly-rectifying channel, subfamily J, member 8)
- Morc2a (microrchidia 2A)
- Ap2b1 (adaptor-related protein complex 2, beta 1 subunit)
- Lmna (lamin A)
- Cfc1 (cryptic, EGF-CFC family member 1)
- Hoxa1 (homeobox A1)
- Foxh1 (forkhead box H1)
- Galnt1 (polypeptide N-acetylgalactosaminyltransferase 1)
- Prrc2b (proline-rich coiled-coil 2B)
- Bmpr2 (bone morphogenetic protein receptor type 2)
- Nsun2 (NOL1/NOP2/Sun domain family member 2)
- Ermp1 (endoplasmic reticulum metallopeptidase 1)
- Prmt7 (protein arginine N-methyltransferase 7)
- Ptgis (prostaglandin I2 (prostacyclin) synthase)
- Col4a2 (collagen, type IV, alpha 2)
- Ift27 (intraflagellar transport 27)
- Fuz (fuzzy planar cell polarity protein)
- Dynll1 (dynein light chain LC8-type 1)
- Slit2 (slit guidance ligand 2)
- Dnaaf3 (dynein, axonemal assembly factor 3)
- Megf8 (multiple EGF-like-domains 8)
- Ift140 (intraflagellar transport 140)
- Mus81 (MUS81 structure-specific endonuclease subunit)
- Vegfa (vascular endothelial growth factor A)
- Kif7 (kinesin family member 7)
- Pax9 (paired box 9)
- Arhgap18 (Rho GTPase activating protein 18)
- Aldh1a2 (aldehyde dehydrogenase family 1, subfamily A2)
- Tgfbr2 (transforming growth factor, beta receptor II)
- Ece1 (endothelin converting enzyme 1)
- Mecom (MDS1 and EVI1 complex locus)
- Foxe3 (forkhead box E3)
- Pitx2 (paired-like homeodomain transcription factor 2)
- Ccdc39 (coiled-coil domain containing 39)
- Cfap45 (cilia and flagella associated protein 45)
- Brd2 (bromodomain containing 2)
- Rpgrip1l (Rpgrip1-like)
- Gata3 (GATA binding protein 3)
- Mrtfb (myocardin related transcription factor B)
- Rala (Ras like proto-oncogene A)
- Crim1 (cysteine rich transmembrane BMP regulator 1)
- Thsd4 (thrombospondin, type I, domain containing 4)
- Jun (Jun proto-oncogene, AP-1 transcription factor subunit)
- 4933434E20Rik
- Tmem67 (transmembrane protein 67)
- Pdzk1 (PDZ domain containing 1)
- Pigv (phosphatidylinositol glycan anchor biosynthesis, class V)
- Dnm2 (dynamin 2)
- Rere (arginine glutamic acid dipeptide (RE) repeats)
- Tcf7l2 (transcription factor 7 like 2, T cell specific, HMG box)
- Vangl2 (VANGL planar cell polarity 2)
- Pdgfrb (platelet derived growth factor receptor, beta polypeptide)
- Fbn1 (fibrillin 1)
- Setd5 (SET domain containing 5)
- Lefty1 (left right determination factor 1)
- Sema3c (sema domain, immunoglobulin domain (Ig), short basic domain, secreted, (semaphorin) 3C)
- Frem2 (Fras1 related extracellular matrix protein 2)
- Zic2 (zinc finger protein of the cerebellum 2)
- Tgfb2 (transforming growth factor, beta 2)
- Fgf15 (fibroblast growth factor 15)
- Tulp4 (TUB like protein 4)
- Pax3 (paired box 3)
- Fbln5 (fibulin 5)
- Amn (amnionless)
- Qsox1 (quiescin Q6 sulfhydryl oxidase 1)
- Cplane1 (ciliogenesis and planar polarity effector 1)
- Adamtsl2 (ADAMTS-like 2)
- Invs (inversin)
- Eya1 (EYA transcriptional coactivator and phosphatase 1)
- Ssr2 (signal sequence receptor, beta)
- Crkl (Crk like proto-oncogene, adaptor protein)
- Drc1 (dynein regulatory complex subunit 1)
- Dnah11 (dynein, axonemal, heavy chain 11)
- Prrx1 (paired related homeobox 1)
- Smg9 (SMG9 nonsense mediated mRNA decay factor)
- Odad2 (outer dynein arm docking complex subunit 2)
- Klf15 (Kruppel-like transcription factor 15)
- Plxnd1 (plexin D1)

Set: MP_ABNORMAL_THORACIC_AORTA_MORPHOLOGY
any structural anomaly of the part of the aorta that extends from the origin at the heart to the diaphragm, and from which arises numerous branches that supply oxygenated blood to the chest cage and the organs within the chest
Exact source: MP:0010468
